gga-miR-12293-5p
Gallus gallus, miRDB v6.0

Method: targets predicted by MirTarget, scored from 50 to 100; a score above 80 is most likely real

Predicted targets, score 80 to 90 (39):
ASIC4, PRKAR2A, RPP40, UBFD1, PDXK, AFAP1, LIN54, DCUN1D1, KPNA3, LRRC28, MYEF2, ABL2, TMEM74, KDM4C, ARRDC3, SEL1L, CD2AP, DCLK2, CREBRF, DAGLA, PLXNA4, VEGFD, MCC, FAR2, METTL10,
TTC33, PNISR, CDH5, PTPA, SMPDL3A, AFF3, ZBTB43, DNAJC3, CLCN1, FGFR3, ASB7, MAP2, IGF2BP3, PSME4

Predicted targets, score 90 to 100 (10):
- BDNF (brain derived neurotrophic factor)
- CHAD (chondroadherin)
- FAIM (Fas apoptotic inhibitory molecule)
- GAS6 (growth arrest specific 6)
- LRRN4 (leucine rich repeat neuronal 4)
- MARCHF4 (membrane associated ring-CH-type finger 4)
- MYRIP (myosin VIIA and Rab interacting protein)
- RABGAP1 (RAB GTPase activating protein 1)
- SLITRK4 (SLIT and NTRK like family member 4)
- SPRY2 (sprouty RTK signaling antagonist 2)

Transcript models since retired from RefSeq, score 80 or more (16):
XM_004938067 XM_015286154 XM_015292499 XM_015286423 XM_015275682 XM_015286152 XM_004942964 XM_015298361 XM_015273686 XM_004949080 XM_015292089 XM_015281322 XM_015286151 XM_004949276 XM_015275115 XM_015286149
